KLF17 (KLF transcription factor 17)
Homo sapiens, ChEA3, Enrichr query co-occurrence library

Content: the 300 genes that most often appear with the factor in gene lists submitted for enrichment analysis

Co-occurring genes (299):
TINAGL1, CXCL10, RGS18, PTP4A3, VSIG2, CACNA1A, DDR2, BHLHE40, EGR1, AURKB, KLF4, CCN1, HHAT, PXDN, ADH7, CHD6, LPAR1, DLEC1, MME, CPA4, MELTF, GATA3, TBX3, C1QTNF1, SERPINB8,
FMO4, FADS1, GDF15, SGK1, NCOA3, DPYSL2, CCL2, ID3, EGR2, SGK3, HOOK2, TRPM2, SOX11, FOS, ATF3, HOOK1, TRAF3, LRIG1, CMKLR1, DHX8, EFNA2, DMBX1, ALPL, C3, RGS2,
SNAI1, ERRFI1, TGFB2, PTGFR, LGALSL, SLC7A11, CNTN1, PCDHB16, ANGPTL4, FGF1, LOXL2, COL16A1, CTDSP2, SERPINE1, PLPPR3, PTGS2, RORA, SLC6A9, ADAMTS1, PLPP3, KIT, EDN1, DUSP12, TENT5C, ZYG11A,
DDIT4, ID2, OSER1, TNS1, COL5A1, CDCA7, SMIM29, NIBAN1, HECA, ACOT11, COLEC11, MAFB, LGALS12, TFCP2L1, CDH19, HMCN1, RGS4, COL1A1, SOX9, CCN2, IGFBP5, TNFRSF8, MLF2, PAEP, KANK4,
GLIS1, AJAP1, TAL1, KIF2C, ZBTB16, CYP21A2, GREM2, SLC19A3, PRNP, CPNE1, SLC2A5, GTPBP4, ANKRD1, SERINC2, MRTFA, TGM2, VCAM1, CXXC1, FGFR1, HMGA2, DSP, INHBA, PDPK1, AFF3, NR5A2,
PLXNA2, CDC20, DKK1, TSPAN2, NGEF, HEY1, RAB3B, LHFPL3, SLC6A2, PLAT, CYP1B1, DNPEP, CREB3L1, DUSP6, DACT1, KLF6, MYC, CD55, FN1, PROX1, NEGR1, LPL, KITLG, DPF3, TGFBR3,
HOOK3, PRDM1, ID4, KCNK2, HLX, CD34, POSTN, S1PR1, LEF1, KLHDC7A, MGLL, GADD45A, ANK1, GAS7, ETV4, SPOCK1, POLR2D, FAM131C, GADD45B, TNC, JUN, SORCS2, CADPS2, MKI67, STAC2,
C1QTNF3, SNAI2, ITM2C, ITIH5, ZEB2, PCSK9, ANO1, PMEL, KCNMA1, CELSR1, SOAT2, ELF3, ESRRG, LIN28A, MOCOS, CDA, FZD9, MMP25, CCBE1, MMP9, HES2, LGALS13, BRDT, KCNN3, CFH,
LMO2, PTGER3, TNFSF10, ETS1, BIRC5, KHSRP, NFE2, CEBPD, NR4A1, NPAS2, DUSP29, UBE2T, ABCA4, FOXD3, MITF, CXCL12, NANOG, SOX6, AGXT, NPTX1, PTGER4, SMAD7, PAPSS2, E2F2, GRIK3,
IGSF21, TENM4, TLL1, IGF1, NPPC, PTGES, SYCP1, DEPDC1, SPOCD1, WNT4, CDH15, MYOM2, NEDD4L, KDR, CXCR4, PFKFB3, PTPN22, TENT5B, TIE1, PADI3, FGFR3, GBP4, TFPI2, CRABP1, POPDC1,
ESR1, CHRM3, CCN4, IER3, TSHZ2, CD82, ADGRL2, ARHGAP29, L1TD1, ADGRL3, PPARG, MAF, PITRM1, BMP4, MYH11, FLNC, ATP2B4, TBX15, IFI44, HIVEP3, STMN1, PADI4, ADAM12, NRP1, SFRP1,
RSAD2, AMIGO2, EPAS1, JUNB, PLA2G4A, IRS1, NR5A1, MECOM, RUNX3, GPAT3, MN1, NUAK1, F2RL1, FST, PKHD1, CENPF, GBP3, SLC34A2, VWF, MYCN, PGF, ST3GAL1, ARL4C, P2RY6
